Organism: Homo sapiens
Source: Probes & Drugs

Targets (10):
- FFP: biochemical pActivity 4.3
- HSD17B10 (hydroxysteroid 17-beta dehydrogenase 10): biochemical pActivity 4.5
- GAA (alpha glucosidase): biochemical pActivity 4.25
- MAPT (microtubule associated protein tau): biochemical pActivity 4.6
- TGR: biochemical pActivity 4.25
- HPGD (15-hydroxyprostaglandin dehydrogenase): biochemical pActivity 4.6
- LMNA (lamin A/C): biochemical pActivity 8.0
- ALDH1A1 (aldehyde dehydrogenase 1 family member A1): biochemical pActivity 4.6
- L3MBTL1 (L3MBTL histone methyl-lysine binding protein 1): biochemical pActivity 4.4
- KDM4E (lysine demethylase 4E): biochemical pActivity 4.5

Compound: PD233940
